Organism: Rattus norvegicus
Source: SMPDB, Enrichment Map gene sets
Note: members projected from human orthologs

Genes (20):
- Aco2 (aconitase 2)
- Cs (citrate synthase)
- Dhtkd1 (dehydrogenase E1 and transketolase domain containing 1)
- Dlat (dihydrolipoamide S-acetyltransferase)
- Dld (dihydrolipoamide dehydrogenase)
- Dlst (dihydrolipoamide S-succinyltransferase)
- Fh (fumarate hydratase)
- Idh3a (isocitrate dehydrogenase (NAD(+)) 3 catalytic subunit alpha)
- Idh3b (isocitrate dehydrogenase (NAD(+)) 3 non-catalytic subunit beta)
- Idh3g (isocitrate dehydrogenase (NAD(+)) 3 non-catalytic subunit gamma)
- Mdh1 (malate dehydrogenase 1)
- Mpc1 (mitochondrial pyruvate carrier 1)
- Pc (pyruvate carboxylase)
- Pdhb (pyruvate dehydrogenase E1 subunit beta)
- Sdha (succinate dehydrogenase complex flavoprotein subunit A)
- Sdhb (succinate dehydrogenase complex iron sulfur subunit B)
- Sdhc (succinate dehydrogenase complex subunit C)
- Sdhd (succinate dehydrogenase complex subunit D)
- Suclg1 (succinate-CoA ligase GDP/ADP-forming subunit alpha)
- Suclg2 (succinate-CoA ligase GDP-forming subunit beta)

Pathway: Citric Acid Cycle
Identifier: SMP0000057
